Gene set: IMP Metabolic Process (GO:0046040)
Species: Homo sapiens
Database: Enrichr library GO Biological Process 2026
Set type: genes annotated to a Gene Ontology biological process
Resource: http://www.geneontology.org/

Genes (11):
ADSS1 ADSS2 AMPD1 AMPD2 AMPD3 HPRT1 NT5C NT5C1A NT5C2 PNP XDH
